Organism: Homo sapiens
Source: DSigDB
Evidence: ChEMBL activity

Targets (1):
- CYP2D6 (cytochrome P450 family 2 subfamily D member 6 (gene/pseudogene)): AC50 3981.07 nM; Potency 3981.1 nM

Compound: Dextromethorphan hydrobromide monohydrate
